Set: MP:0004140 abnormal gastric chief cell morphology
Species: Mus musculus
Database: Enrichr library MGI Mammalian Phenotype 2017
Set type: genes associated with a phenotype

Genes (17):
- Agr2 (anterior gradient 2)
- Atp4a (ATPase, H+/K+ exchanging, gastric, alpha polypeptide)
- Atp4b (ATPase, H+/K+ exchanging, beta polypeptide)
- Bhlha15 (basic helix-loop-helix family, member a15)
- Cldn18 (claudin 18)
- Hrh2 (histamine receptor H2)
- Foxl1 (forkhead box L1)
- Gast (gastrin)
- Kcne2 (potassium voltage-gated channel, Isk-related subfamily, gene 2)
- Kcnq1 (potassium voltage-gated channel, subfamily Q, member 1)
- Ocln (occludin)
- Runx3 (runt related transcription factor 3)
- Slc26a9 (solute carrier family 26, member 9)
- Slc4a2 (solute carrier family 4 (anion exchanger), member 2)
- Slc9a4 (solute carrier family 9 (sodium/hydrogen exchanger), member 4)
- Smad1 (SMAD family member 1)
- Snx10 (sorting nexin 10)
